nephrotic syndrome, type 23
Homo sapiens, GenCC gene-disease validity submissions

Identifier: MONDO:0030962

Genes (1):
- KIRREL1 (kirre like nephrin family adhesion molecule 1): limited (unknown, Labcorp Genetics (formerly Invitae)) PMID:16968734 PMID:31472902; moderate (autosomal recessive, PanelApp Australia) PMID:31472902
